Organism: Gallus gallus
Source: miEAA, miRBase Seed family mature

microRNAs (1):
gga-miR-6593-3p

microRNA set: GAGCUCU
